Organism: Homo sapiens
Source: Harmonizome dataset DEPOD Substrates of Phosphatases
Set type: phosphatase
Association: substrate-phosphatase associations from curation of literature and protein informatics databases
Measurement: association by data aggregation

Genes (2):
MAPK14, MAPK8

Set: DUSP8
dual specificity phosphatase 8. The protein encoded by this gene is a member of the dual specificity protein phosphatase subfamily. These phosphatases inactivate their target kinases by dephosphorylating both the phosphoserine/threonine and phosphotyrosine residues. They negatively regulate members of the mitogen-activated protein (MAP) kinase superfamily (MAPK/ERK, SAPK/JNK, p38), which is associated with cellular proliferation and differentiation. Different members of the family of dual specificity phosphatases show distinct substrate specificities for various MAP kinases, different tissue distribution and subcellular localization, and different modes of inducibility of their expression by extracellular stimuli. This gene product inactivates SAPK/JNK and p38, is expressed predominantly in the adult brain, heart, and skeletal muscle, is localized in the cytoplasm, and is induced by nerve growth factor and insulin. An intronless pseudogene for DUSP8 is present on chromosome 10q11.2. [provided by RefSeq, Jul 2008] (NCBI Entrez Gene Database, 1850)
Link: http://www.koehn.embl.de/depod/showp.php?gene=DUSP8
